Drosophila funebris: curated Gene Ontology annotations
Source: UniProt-GOA
Evidence codes: TAS traceable author statement

DNA binding (molecular function, GO:0003677)
- Ubx (Homeotic protein ultrabithorax): enables, TAS PMID:1673656
